# ubiquitin binding

Organism: Candida dubliniensis CD36
Source: Gene Ontology annotations
Aspect: molecular function
Evidence codes: IEA electronic annotation

Binding to ubiquitin, a protein that when covalently bound to other cellular proteins marks them for proteolytic degradation.

Genes annotated directly: enables, IEA (5):
- EGD2 (Egd2p)
- CD36_23790 (uncharacterized protein)
- SHP1 (protein phosphatase regulator)
- CD36_06900 (uncharacterized protein)
- CD36_41620 (DNA damage-responsive RNA polymerase-degradation factor)

Identifier: GO:0043130
Parent terms: is a ubiquitin-like protein binding
